post-Golgi vesicle-mediated transport
Homo sapiens, miEAA, miRPathDB GO Biological process mature

microRNAs (4):
hsa-miR-19a-3p, hsa-miR-1180-3p, hsa-miR-93-5p, hsa-miR-103a-3p
